Organism: Arabidopsis thaliana
Source: Gene Ontology annotations
Aspect: molecular function
Evidence codes: EXP inferred from experiment; IEA electronic annotation

Genes annotated directly (1):
- FAD3 (fatty acid desaturase 3): enables, EXP PMID:8029334; IEA

GO term: acyl-lipid omega-3 desaturase (cytochrome b5) activity
Catalysis of the reaction: a (9Z,12Z)-octadecadienoyl-containing glycerolipid + 2 Fe(II)-[cytochrome b5] + 2 H+ + O2 = (9Z,12Z,15Z)-octadecatrienoyl-containing glycerolipid + 2 Fe(III)-[cytochrome b5] + 2 H2O.
Identifier: GO:0102859
Synonyms: 1-18:1-2-18:2-phosphatidylcholine desaturase activity (SN2-18:3 forming)
Parent terms: is a oxidoreductase activity, acting on paired donors, with oxidation of a pair of donors resulting in the reduction of molecular oxygen to two molecules of water
